# DRGX (dorsal root ganglia homeobox)

Organism: Homo sapiens
Source: ChEA3, Enrichr query co-occurrence library
Content: the 300 genes that most often appear with the factor in gene lists submitted for enrichment analysis

Co-occurring genes (296):
SLC6A2, CACNA1A, POU4F1, LHFPL3, POU4F2, SHOX2, ONECUT2, PAX2, TLX3, LHX3, PAX6, LPAR1, GRIK3, PAX5, HMX1, LHX2, DMRTA2, POU3F1, ISL1, PAX7, GRID1, PROX1, PRRX1, BARHL1, EBF1,
LMX1A, ALX4, ONECUT1, AJAP1, CUX2, UNCX, INSM1, TINAGL1, BARHL2, HS3ST2, SKOR1, PLPPR3, MAFB, NPTX2, VSX2, FOXC2, SOX9, TLX1, GBX2, POU3F2, ISL2, GFI1, BDNF, EBF3, TRIM67,
RBFOX1, PITX2, NXPH1, SOX11, CRMP1, LHX1, POU4F3, ELAVL2, NEFM, PAX3, NR5A1, DPP6, LHX5, LMX1B, PTF1A, PCDH8, CELF4, ESRRG, ANK1, GDNF, RET, FOXQ1, TFAP2A, NEUROD1, DLGAP2,
ASIC2, CRTAC1, CACNA1B, LHX4, OSER1, CHD6, NMNAT2, FEV, TRPM2, PCSK2, MECOM, S100G, NTRK2, CYP26B1, CADM1, ADCYAP1, NRXN2, TBX15, KCNC1, LBX1, LEF1, SOX14, NRN1, SLIT3, PXDN,
PHOX2B, FOXB1, NEUROD2, PRMT8, RORA, TBX2, BCL11B, BEGAIN, KCNMA1, SYT6, TCERG1L, KIRREL3, NR2E1, EGR2, SCRT1, TFAP2C, DMBX1, MYT1L, MSX2, LOXL2, GSX1, CBLN1, HIC1, HOXD10, HOXD9,
TMEM132D, EN2, NR2F2, RFX4, GFRA1, NGFR, TWIST2, ASCL1, CDH22, PRDM12, CASZ1, MEIS1, OTX2, SATB2, CDK5R2, LHX9, IGSF21, HAND1, CARTPT, CACNA1E, HHAT, EN1, DISP3, VAX1, FOXD3,
PAX9, RYR2, FOXP2, EGR4, ELAVL3, GATA4, FEZF2, LYPD1, CDH13, SEZ6, ESRRB, BHLHE22, IRX1, RUNX1, SALL3, DLX1, LGALSL, POU3F3, GATA2, BARX1, SCRT2, NR4A2, SOX5, TLX2, EYA2,
TBX4, DLK1, IRX2, TBXT, CXCR4, LHX6, PRDM16, SEZ6L, VGF, BARX2, BCL11A, TBX21, OTP, RBFOX3, PRDM13, GALNTL6, SIM1, ALK, SIX2, CBFA2T3, NR5A2, GABBR2, SOX6, ZFHX3, JPH3,
SOX1, FSTL4, TMEM132E, FOXC1, TCF7L2, FGFR1, MKX, GPRIN1, EVX2, NHLH2, RUNX1T1, EPHB1, ALX1, EGR3, PHOX2A, LMO1, ZIC1, EOMES, FOXG1, KIF26A, CPLX2, GATA3, DRD2, MEGF11, COL2A1,
SORCS3, CDH4, HOXD11, NEUROG2, PCDHA@, EMX1, NTM, LGALS12, OLIG3, ONECUT3, CAMK2B, SIM2, TFAP2B, PTPRN2, HMGA2, NPTX1, UNC5A, SYT2, NCOA3, PDHX, PPARG, TTC9B, MYOD1, DLX3, NPAS3,
ST18, TBR1, EPHA10, RUNX3, FOXA1, EBF2, PTP4A3, FAM78B, GBX1, DPYSL4, KCNC3, ZBTB16, NRXN3, PITX1, PCDH1, OLFM1, RELN, SLC17A6, BSX, TRHDE, SV2C, PRPH, NRXN1, KCNK12, NFIA,
CAMK2N1, SHANK2, GRB10, ADRA2A, SOX17, WT1, ELAVL4, PCDHGA5, PRDM1, NEFL, GALNT14, GRM4, GAD2, BHLHE23, TBX5, NELL1, VSTM2B, EPAS1, SLC32A1, PLD5, ATF3
